CAGCCUC
Mus musculus, miEAA, miRBase Seed family mature

microRNAs (2):
mmu-miR-6947-3p, mmu-miR-6971-3p
